microRNA set: response to heat
Species: Homo sapiens
Database: miEAA, miRPathDB GO Biological process mature

microRNAs (29):
hsa-miR-550a-3p, hsa-miR-200c-3p, hsa-miR-22-3p, hsa-miR-182-5p, hsa-miR-429, hsa-miR-101-3p, hsa-miR-30c-5p, hsa-miR-132-3p, hsa-miR-193b-3p, hsa-miR-125a-5p, hsa-miR-30a-5p, hsa-miR-34a-3p, hsa-miR-26a-5p, hsa-miR-423-3p, hsa-miR-15b-5p, hsa-miR-221-3p, hsa-miR-625-3p, hsa-miR-451a, hsa-miR-155-5p, hsa-miR-138-5p, hsa-miR-100-5p, hsa-miR-34a-5p, hsa-miR-30a-3p, hsa-miR-16-5p, hsa-miR-744-5p,
hsa-miR-5003-5p, hsa-miR-199a-3p, hsa-miR-133a-5p, hsa-miR-126-3p
